Organism: Mus musculus
Source: miEAA, miRWalk GO mature

microRNAs (15):
- mmu-miR-340-5p
- mmu-miR-181a-5p
- mmu-miR-497a-5p
- mmu-miR-1a-3p
- mmu-miR-210-3p
- mmu-miR-15a-5p
- mmu-miR-181a-1-3p
- mmu-miR-16-5p
- mmu-miR-449a-5p
- mmu-miR-34a-5p
- mmu-miR-195a-5p
- mmu-miR-30e-5p
- mmu-miR-503-5p
- mmu-miR-9-5p
- mmu-miR-34c-5p

microRNA set: GO0033033 negative regulation of myeloid cell apoptotic process
